GOBP_NEURAL_TUBE_PATTERNING
Homo sapiens, MSigDB 2026.2.Hs, GO biological process

neural tube patterning

Exact source: GO:0021532

Members (8):
KDM2B, SSBP3, ARL13B, GPR161, TMEM107, DSP, PTCH1, ATP6AP2
